IKZF1 (IKAROS family zinc finger 1)
Homo sapiens, ChEA3 tissue library, prostate

Content: genes co-expressed with the factor in samples of this tissue

Co-expressed genes (300):
LCP2 FGL2 PIK3CG MYO1G DOCK2 PTPRC AOAH TAGAP HCLS1 WIPF1 CYTIP GPRIN3 FYB1 CMYA5 LST1 THBS4 GIMAP8 JAZF1 GAPDHP42 THEMIS LAT2 DOK2 PLEK FGD2 IL7R
GPSM3 CSF1R TFEC CXCR4 ITGA4 SLC25A37 GIMAP5 CKMT2 TREM1 MEOX2 P2RY13 CLEC5A ARHGAP30 PILRA TXLNB PRKAG3 TRBV20-1 HMGCLL1 GPR25 LTB MED28P8 CD36 NCF1 IRF4 MEIKIN
BHLHE22 PLN SMCO1 AIF1 ASB5 HK3 NCR3 GPR15 MEF2C FHL5 TRBV19 RPL21P44 DCDC2C HRH2 HLA-DOA RP11-652G5.2 DCANP1 FAM162B TREML1 AC055733.1 TIGIT NCF1B TREML4 GIMAP1 LTA
MYOM2 NAT8 YBX1P4 LY6G6F GIMAP1-GIMAP5 MTCO2P33 ADAM28 ZEB2 TRBV5-1 GYPC RP3-525L6.2 AL672296.1 ABC7-481722F1.1 SPTA1 ARHGAP25 LAMA4 AC080125.1 MUSTN1 TRIM60P17 AKR1D1P1 SYTL3 APOBEC2 RP3-391O22.1 RP11-210H10__A.1 MYL3
TRBV4-1 RP1-229K20.5 GLULP5 DUSP26 XIRP2 OR5K2 TRBV4-3 GSTA6P RP11-766F14.2 OR10AC1 TRBV6-6 GDAP1L1 SOFU1 TRBV29-1 TRBV6-1 ARMH2 AF228730.8 NOX3 HIGD1AP11 RP11-402J7.2 LEP TRBV7-3 TMEM244 TRBV3-1 PPP1R3A
LINC03043 TRBV21-1 RP11-96A1.4 TRBJ2-2 TRAT1 DEFT1P2 LMOD2 ASB10 CTD-2367A17.1 TRBJ2-6 ACTA1 NCF1C TRBV11-1 MYL1 FERD3L RP11-134G8.2 SMYD1 TNNC1 RP11-89M20.1 TRBV6-4 KLHL41 TRBV7-4 PPDPFL RP11-554D15.2 HJV
TRBJ2-2P MYOZ2 RP11-114M5.3 OR6K4P RP11-513O17.1 PF4V1 HSPB3 GYPA DGAT2L7P RP11-611L7.2 SLA RP11-541H12.1 OR6N1 KLHL40 BP-2171C21.5 ZSWIM2 VGLL2 PPP1R17 RTP2 MYOZ3 AC073850.6 RP11-451G4.2 CHRNA6 IP6K3 ANKRD23
RPL32P9 RP11-532F6.2 GS1-388B5.1 OTOF TBXT SLC35D3 HSPA8P15 RP11-252I14.2 AC008427.2 AC018735.1 CASQ1 HAUS1P1 TINAG MYOT LHX8 AC008592.3 TRIM10 MIX23P1 FBXO40 TNNI1 DAB2 PRPH2 ITK TRIM15 TRBV6-5
RP11-116B13.1 ANK1 CCR8 GIMAP6 XIRP1 AF224669.3 CYP21A2 EBF1 CD48 RP11-815N9.2 MYOC HLA-DMB RHAG TRDN KRT8P13 CACNA1S CAV3 CLEC2L C6orf58 PAX3 NKAIN2 ITLN1 NME8 ARPP21 ACTBP8
RCSD1 CTD-2186M15.1 PPBP CD200R1L TRBV30 STX7 ADAMDEC1 GIMAP7 HECA TCF7 LINC00265-2P HNRNPA1P21 GAPT TSPO2 TLR1 RP11-1081K18.1 WI2-1896O14.1 TNXB CTC-224D3.1 FABP3 RP5-966M1.4 TBXAS1 YIPF7 PARP8 AC019206.1
TACR3 PF4 SMOC2 SULF1 RP1-179N16.3 LY6G6D ABHD17AP3 H4C12 TAFA1 ANKRD44 DEFA8P GPR171 AL121578.7 SPHAR TRIM55 GZMA LRRC53 ACTN2 PXT1 LMCD1 RP1-131F15.2 RP11-62H7.2 PTCRA TECRL CEP85L
RP11-528A10.1 TIMP4 AC011380.8 CYBRD1 SERPINB9 RP11-59O2.1 AKAP19 TRANK1 MARCHF1 VNN2 GNRH1 ABTB1 CCR6 RP11-329A14.1 RP1-302G2.5 TMOD4 RNF133 C5orf58 MICD RPS26P3 CLEC3B IL10RA HHATL AC104058.1 HTRA3
